Organism: Mus musculus
Source: MSigDB 2026.2.Mm, Mammalian Phenotype Ontology

Members (7):
- Adamts2 (ADAM metallopeptidase with thrombospondin type 1 motif 2)
- Col6a3 (collagen, type VI, alpha 3)
- Efemp2 (epidermal growth factor-containing fibulin-like extracellular matrix protein 2)
- Bgn (biglycan)
- Mecom (MDS1 and EVI1 complex locus)
- Thbs2 (thrombospondin 2)
- Col1a1 (collagen, type I, alpha 1)

Set: MP_ABNORMAL_TENDON_COLLAGEN_FIBRIL_MORPHOLOGY
any structural anomaly of the connective tissue bundles in the extracellular matrix of tendon tissue that are composed of collagen, and play a role in tissue strength and elasticity
Exact source: MP:0011643
